Organism: Homo sapiens
Source: Human Phenotype Ontology gene annotations

Genes with this phenotype in their diseases (6):
- VPS13A (vacuolar protein sorting 13 homolog A): Choreoacanthocytosis (ORPHA:2388, occasional)
- BRD4 (bromodomain containing 4): Cornelia de Lange syndrome 6 (OMIM:620568, 1/1)
- SLITRK1 (SLIT and NTRK like family member 1): trichotillomania (OMIM:613229)
- EEF1A2 (eukaryotic translation elongation factor 1 alpha 2): autosomal dominant intellectual developmental disorder 38 (OMIM:616393, 1/2)
- RFX7 (regulatory factor X7): intellectual developmental disorder, autosomal dominant 71, with behavioral abnormalities (OMIM:620330, 2/11)
- SLC1A4 (solute carrier family 1 member 4): Spastic tetraplegia-thin corpus callosum-progressive postnatal microcephaly syndrome (ORPHA:447997, occasional)

Phenotype: Hair-pulling
A phenomenon in which persons repetitively pull out their own hair, resulting in noticeable hair loss.
Identifier: HP:0012167
Synonyms: Trichotillomania
Parent terms: is a Self-injurious behavior
